microRNA set: Ebna1bp2
Species: Mus musculus
Database: miEAA, miRTarBase mature

microRNAs (8):
mmu-miR-804, mmu-miR-702-3p, mmu-miR-3089-5p, mmu-miR-665-3p, mmu-miR-3064-3p, mmu-miR-1930-5p, mmu-miR-1195, mmu-miR-124-3p
